Organism: Xenopus tropicalis
Source: Gene Ontology annotations
Aspect: molecular function
Evidence codes: IBA biological aspect of ancestor; IEA electronic annotation

Genes annotated directly (1):
- amacr: enables, IEA; IBA

GO term: alpha-methylacyl-CoA racemase activity
Catalysis of the reaction: (2S)-2-methylacyl-CoA = (2R)-2-methylacyl-CoA.
Identifier: GO:0008111
Parent terms: is a racemase and epimerase activity
